Organism: Rattus norvegicus
Source: Alliance of Genome Resources disease annotations
Evidence codes: IEA electronic annotation

Associated genes (1):
- Stub1 (STIP1 homology and U-box containing protein 1): implicated via orthology, IEA based on STUB1 (Hsa), Stub1 (Mmu)

Disease: autosomal recessive spinocerebellar ataxia 16
An autosomal recessive cerebellar ataxia that is characterized by truncal and limb ataxia resulting in gait instability and that has material basis in homozygous or compound heterozygous mutation in the STUB1 gene on chromosome 16p13.
Identifier: DOID:0080029
Synonyms: SCAR16
Parent terms: is a autosomal recessive cerebellar ataxia
